Category: Signaling: heteromeric G protein: adenylyl cyclase
Species: Caenorhabditis elegans
Database: WormCat

Genes (5):
acy-2, acy-1, acy-3, cas-2, acy-4
